GOMF_MONOATOMIC_ION_TRANSMEMBRANE_TRANSPORTER_ACTIVITY
Homo sapiens, MSigDB 2026.2.Hs, GO molecular function

monoatomic ion transmembrane transporter activity

Exact source: GO:0015075

Members (762):
SLC20A1, CALHM4, KCNB1, AQP6, SLC25A3, CNGA2, HTR3C, GABRB3, ATP5F1A, SCN2B, SLC4A3, ATP1A3, HTR3D, HCN4, SLC9A1, OTOP3, SLC12A1, NDUFA8, SLC16A3, GABRG2, NIPAL1, CACNA2D1, ATP1A4, SLC8A3, SLC38A2,
CACNA1D, ITPR3, COX5B, MCOLN1, KCNH1, NDUFC1, SLC6A8, KCNH3, MT-CO1, SLC41A3, ANO5, SLC39A12, CACNA1F, ANO4, NDUFA3, KCNAB3, SLC6A16, CACNA1H, CHRNA7, CFTR, SLC26A2, KCNJ1, GABRB2, TMC5, CNGA1,
CACNA1C, SLC5A8, CACNA1I, CACHD1, OPRM1, SLC46A3, CALHM6, ATP13A5, SLC46A1, SLC12A8, SLC12A9, UQCRFS1, SLC5A1, SLC12A6, CACNG3, TRPM8, SLC47A1, SLC15A1, SLC5A9, SLC12A7, NOX5, NDUFS3, ATP6V1D, SLC7A11, CACNG1,
SLC9A9, GRIK1, ATP7B, SFXN3, GABRR1, CLCC1, KCND1, CACNG7, KCNAB1, SLC28A1, TRPM5, SLC39A10, SLC9A3, MT-ND1, KCNQ4, SLC38A3, COX7A1, CLCNKB, ASIC4, ATP5F1B, NDUFV1, GABRR3, LETM1, SLC25A14, SLC17A3,
MT-ND5, SLC9A8, GABRP, NDUFB3, KCNA10, NDUFA6, TUSC3, OTOP1, KCNG4, KCNA4, KCNJ16, KCNJ11, SCN5A, MCOLN3, CHP1, COX5A, SLC39A1, KCNA7, ATP5MC2, KCNJ6, CHRNG, TRPM6, KCNK15, GRIA3, ATP5MC1,
ATP6V0A1, BSND, SLC39A3, SLC25A22, HTR3B, CHGB, ATP4B, TRPV4, TRPM2, GRIK3, SLC5A5, CLIC3, SCN9A, ITPR2, HTR3A, KCND3, KCNA2, NCS1, SLC26A6, KCNMB2, SLC45A4, ATP5MC3, P2RX3, ATP4A, SLC30A3,
SLC4A4, TMC6, SLC2A13, SLC6A2, KCNK2, PKD2L2, ASIC5, COX7B, KCNH6, SLC11A2, CLCN3, ATP1B1, MTCO2P12, ATP1A1, KCNJ18, PKD1L1, STIM2, SLC38A4, SLC31A2, SLC10A6, ANO1, ATP6V0E2, NDUFC2, CACNA2D3, TMC3,
NDUFB1, SLC5A4, KCNS3, UQCR10, SLC6A6, CUL5, GPHRB, CACNA1B, CLCA4, CHRNA4, SLC6A18, KCNJ9, TMEM63B, CHRNA1, OTOP2, TMEM165, GJA1, NDUFB10, NDUFA5, DCD, SLC30A7, CLCN1, SCN4B, GABRA4, SLC30A4,
KCNN1, KCNV2, ANO3, PLP2, GABRG3, GRIN3A, ATP6V0C, CLCN4, PIEZO2, SLC39A13, SLC4A11, VDAC3, KCNH7, NDUFS1, SLC19A1, TMBIM6, SLC40A1, TRPC4AP, LRRC55, SLC36A1, SLC26A8, CCT8L2, SLC25A27, S100A6, KCNJ10,
SCN7A, CHRNB3, LASP1, NDUFA10, KCNE3, NDUFB8, SLC5A11, NDUFS8, SLC4A8, KCNE4, ATP5MGL, SEC61A1, SLC22A1, KCNJ3, SLC39A14, TRPM3, SLC13A2, GRIK4, KCNN3, MT-ND4L, LRRC8B, P2RX2, NDUFS6, VDAC1, LRRC8A,
SLC5A7, KCNH5, KCNC1, MMGT1, SLC1A3, LRRC52, ATP13A3, NNT, TMC7, SLC25A5, TTYH3, TRPV6, SLC8A2, KCNT1, GRM7, TRPC6, NIPA1, CHRNA10, UCP2, CACNA1E, ATP2A1, ATP2A3, MT-CO2, ANO9, TTYH2,
ABCC9, ATP2B4, TRPV2, TPTE, CACNB3, CACNB4, CACNA2D4, ATP6V1E2, NDUFA7, PACC1, KCNH4, TRPC7, NIPA2, KCNV1, LRRC8E, SURF1, TPTE2, SLC30A6, TMEM63C, SLC36A3, SLC39A4, ANO2, SLC28A2, KCNN4, TMEM175,
UQCRH, CNGB3, SLC24A4, SLC11A1, CNNM2, APOL1, GRID2, SLC45A2, SLC1A6, ATP6V1G3, SLC18A2, ATP12A, MT-ND2, NDUFB6, SLC34A2, NALCN, SLC9B1, KCNK13, ATP6V1C2, ROMO1, KCNE1, TMEM87A, SLC23A1, CALHM3, KCNK16,
ATP6V1H, CLCN7, SLC4A2, SLC24A2, ATP6V1G2, SLC6A9, MT-CYB, GRIN2C, GRIN3B, MFSD2A, PKDREJ, SLC5A12, KCNT2, ATP5ME, SLC6A19, RYR1, HVCN1, ITPR1, KCNJ2, CHRNA2, TMC4, TMEM109, GRIA1, COX7A2L, SLC13A4,
CNGB1, SLC17A1, TRPM4, CALHM5, HCN1, KCND2, DMAC2L, P2RX4, CATSPER2, ATP6V1B1, SLC4A1, MT-ND6, KCNH8, KCNQ3, ATP6V1A, ASIC3, KCNK1, GRIK5, KCNK5, SLC39A9, HTR3E, SLC26A7, PKD1, SLC45A3, SLC9D1,
TMBIM4, NDUFS2, P2RX6, ATP5F1E, ATP6V1E1, GLRB, CACNG6, SLC15A4, FXYD3, NDUFS7, LRRC8C, GABRD, ANO6, CHRNA6, SLC30A8, GPM6A, KCNU1, P2RX1, COX8A, CYC1, SLC60A2, ANXA6, SLC1A2, ABCC8, SCN10A,
SLC5A6, MT-ATP8, SLC10A5, ATP5MF, KCNA1, SLC38A5, KCNQ1, SLC5A3, ATP6V1F, CATSPER1, TMEM120A, KCNG1, ATP5PO, CNGA4, SLC39A2, SCNN1A, SLC8B1, BEST4, SLC23A2, SLC6A20, SLC17A4, ATP6V0A4, SNAP25, ZACN, ATP6V0B,
P2RX5, AQP1, SLC12A5, KCNE5, CACNB2, CNNM4, TTYH1, NDUFA1, SLC25A4, SLC24A5, GABRA6, GRIA4, KCNJ15, SCN2A, CACNB1, ORAI3, CACNG8, SLC26A10P, SLC4A9, TMC1, SLC10A3, KCNC4, CLCN6, GHITM, SLC24A3,
ATP6V0A2, MAGT1, GRID1, SLC1A7, CHRNE, ORAI1, COX6B1, ATP13A2, LRRC26, KCNG2, MCU, NDUFA9, CLCA2, CLCA1, ATP5PD, TRPM1, CACNA1S, HCN2, ATP2C2, SLC13A5, TMC2, KCNE2, SLC38A7, CLCNKA, SLC28A3,
KCNK10, PKD2, GABRQ, SLC17A7, NDUFB5, TRPC3, SLC26A11, ATP2B3, SLC9A2, BEST3, KCNJ8, GLRA1, SLC2A10, COX4I1, CLCN2, SLC6A5, CHRNA3, SLC9C2, TMEM94, MRS2, ATP13A1, KCNF1, KCNK7, CCDC51, MT-CO3,
SLC6A14, SLC12A2, TPCN1, SLC6A12, GRIA2, CHRNB4, SLC20A2, TMC8, SCN3A, CHRNA9, KCNQ5, TSPOAP1, GRINA, SLC29A1, GJD3, KCNK12, SLC17A2, TMEM38A, SLC6A4, CACNA1G, SLC12A3, CTNS, NIPAL2, PIEZO1, SLC17A5,
MT-ND4, SLC39A7, SFXN1, CHRNA5, CLDN16, GLRA2, NDUFB9, TRPA1, ANO8, ZDHHC13, FAIM2, SLC2A9, SLC10A2, GRIN2A, TMBIM1, SLC6A17, SLC17A8, CACNG5, SLC25A12, ATP11B, P2RX7, SLC31A1, NDUFB7, LRRC8D, KCNK4,
SLC29A4, GJC1, SLC9A6, SCN4A, UQCRC1, SCNN1B, GRIN1, SLC25A11, CHRNB1, KCNJ4, ATP5PF, KCNK9, CNGA3, SLC15A2, SLC18A3, LRRC38, NDUFB4, GRIN2D, NDUFS5, ATP2C1, GRIK2, SLC9A7, ATP5MG, KCNIP2, CACNA1A,
TCIRG1, SLC30A5, SLC38A1, SLC36A2, TRPV3, PKD1L2, SLC9C1, SLC4A7, NIPAL4, GABRR2, SLC9B2, NDUFV2, SLC30A1, ANO10, TMEM150C, KCNK3, UCP1, TMEM38B, CALHM2, SCN1A, ATP2B1, NDUFV3, ATP6V0E1, TMEM63A, HCN3,
KCNJ5, SLC17A6, SCNN1G, SFXN4, CLIC2, SLC39A8, ATP1A2, SLC32A1, GABRA5, SLC13A3, SLC26A3, CACNG4, SPNS1, UCP3, SLC9A5, KCNJ13, KCNN2, KCNQ2, TRPC4, CLIC1, ATP7A, BEST1, SLC6A3, KCNK6, CALHM1,
ATP6V0D1, SLC26A9, KCNA6, NDUFS4, KCNA3, KCNG3, ATP6V1C1, ATP2B2, NDUFA2, BEST2, SLC45A1, SLC16A1, CHRNB2, ANO7, TRPC5, KCNJ14, SLC5A2, TMEM65, KCNS1, ATP5PB, SLC6A7, TRPV1, SLC25A28, ATP8A1, RYR3,
GABRA1, ATP6V0D2, SLC1A1, PANX3, UNC80, KCNJ12, PKD2L1, KCNB2, CLCN5, SLC47A2, ASIC1, TMCO1, NIPAL3, SLC18B1, GLRA3, ATP5F1EP2, SLC4A5, SLC26A1, TRPM7, SLC6A1, GABRB1, KCNC3, SLC4A10, GABRG1, ATP6V1G1,
CHRFAM7A, SLC39A11, SLC8A1, SLC39A6, COXFA4, KCNMA1, MFSD8, KCNK17, SLC9A4, KCNH2, SCNN1D, VDAC2, ATP6V1B2, SLC10A1, KCNAB2, KCNMB3, SCN8A, SLC41A1, MT-ATP6, CACNA2D2, CACNG2, SLC39A5, PSEN1, SCN3B, SLC5A10,
STING1, SLC6A13, NDUFB2, TMEM43, SLC26A5, GABRE, CLIC6, BNIP1, KCNA5, CATSPER3, SLC15A3, SLC12A4, TMEM37, GRIN2B, CHRND, SLC25A13, MT-ND3, SLC41A2, SFXN5, SLC26A4, OCA2, SLC25A18, NDUFA12, KCNS2, UQCRFS1P1,
PANX1, CLIC4, GABRA3, SLC13A1, SLC18A1, TRPV5, CATSPER4, KCNK18, SLC1A4, GPHRA, PKD1L3, ASIC2, TPCN2, SFXN2, ORAI2, KCNC2, SHROOM2, SLC34A3, GABRA2, SLC30A10, SLC30A2, SLC30A9, KCNMB1, ATP13A4, ATP5F1D,
KCNMB4, ATP2A2, ATP5F1C, TRPC1, SCN11A, RYR2, MCOLN2, SLC25A37, SLC6A11, SLC6A15, SLC24A1, SLC34A1
